microRNA set: sarcoplasm (GO:0016528)
Species: Rattus norvegicus
Database: miEAA, GO Annotations indirect mature

microRNAs (4):
- rno-miR-192-5p
- rno-miR-214-3p
- rno-miR-223-3p
- rno-miR-494-3p
